Disease: autoinflammation, antibody deficiency, and immune dysregulation syndrome
Species: Saccharomyces cerevisiae S288C
Database: Alliance of Genome Resources disease annotations
Description: An autoimmune disease characterized by recurrent blistering skin lesions with a dense inflammatory infiltrate and variable involvement of other tissues, including joints, the eye, and the gastrointestinal tract that has material basis in heterozygous mutation in the PLCG2 gene on chromosome 16q23.
Identifier: DOID:0070615
Synonyms: APLAID; autoinflammation and PLCG2-associated antibody deficiency and immune dysregulation; AUTOINFLAMMATION, ANTIBODY DEFICIENCY, AND IMMUNE DYSREGULATION; autoinflammation, antibody deficiency, and immune dysregulation, PLCG2-associated; AUTOINFLAMMATION-PLCG2-ASSOCIATED ANTIBODY DEFICIENCY-IMMUNE DYSREGULATION
Parent terms: is a autosomal dominant disease; is a primary immunodeficiency disease; is a Hereditary Autoinflammatory Diseases
Evidence codes: IEA electronic annotation

Associated genes (1):
- PLC1 (phosphatidylinositol phospholipase C): implicated via orthology, IEA based on PLCG2 (Hsa)
